# acyl carrier activity

Organism: Homo sapiens
Source: Gene Ontology annotations
Aspect: molecular function
Evidence codes: IBA biological aspect of ancestor; NAS non-traceable author statement

Binding an acyl group and presenting it for processing or offloading to a cognate enzyme. Covalently binds the acyl group via a phosphopantetheine prosthetic group and mediates protein-protein interactions with the enzyme conferring specificity. The acyl carrier protein (ACP) presents substrates to enzymes involved in fatty acid biosynthesis or in polyketide secondary metabolite biosynthesis.

Genes annotated directly (1):
- NDUFAB1 (NADH:ubiquinone oxidoreductase subunit AB1): enables, NAS PMID:10234612; IBA

Identifier: GO:0000036
Synonyms: ACP phosphopantetheine attachment site binding involved in fatty acid biosynthetic process
Parent terms: is a ACP phosphopantetheine attachment site binding; is a phosphopantetheine-dependent carrier activity
